# fatty acid derivative metabolic process

Organism: Drosophila melanogaster
Source: Gene Ontology annotations
Aspect: biological process
Evidence codes: IEA electronic annotation

The chemical reactions and pathways involving fatty acid derivative.

Genes annotated directly: involved in, IEA (17):
CG10096, CG10097, CG12268, CG1441, CG14893, CG17560, CG17562, CG30427, CG34342, CG4020, CG4770, CG5065, CG8303, CG8306, FarO, Sgp, wat

Further genes annotated to more specific terms (28):
- CG17999 (uncharacterized protein)
- BckdhB (Branched chain keto acid dehydrogenase E1 subunit beta)
- Acsl (Acyl-CoA synthetase long-chain)
- Dld
- Fitm (Fat storage inducing transmembrane protein)
- T3dh (Type III alcohol dehydrogenase)
- Acsx3 (Acyl-CoA synthetase X3)
- Fdh (Formaldehyde dehydrogenase)
- Acat1 (Acetyl-CoA acetyltransferase 1)
- CG4830 (uncharacterized protein)
- Dbct (Dihydrolipoamide branched chain transacylase E2)
- Acsx1L (Acyl-CoA synthetase X1 L)
- Acsx1R (Acyl-CoA synthetase X1 R)
- Hmgcl (3-Hydroxymethyl-3-methylglutaryl-CoA lyase)
- CG8834 (uncharacterized protein)
- CG18586 (uncharacterized protein)
- SCOT (Succinyl-CoA:3-ketoacid CoA transferase)
- BckdhA (Branched chain keto acid dehydrogenase E1 subunit alpha)
- Acsx2 (Acyl-CoA synthetase X2)
- CG9993 (uncharacterized protein)
- pdgy (pudgy)
- CG5568 (uncharacterized protein)
- Hmgs (HMG Coenzyme A synthase)
- CG6178 (uncharacterized protein)
- Acsx4 (Acyl-CoA synthetase X4)
- CG4563 (uncharacterized protein)
- CG9547 (uncharacterized protein)
- CG8888 (uncharacterized protein)

Identifier: GO:1901568
Synonyms: fatty acid derivative metabolism
Parent terms: is a lipid metabolic process
Child terms with annotated genes: wax metabolic process (3); fatty-acyl-CoA metabolic process (38); fatty acid derivative catabolic process (5); fatty acid derivative biosynthetic process (23); fatty alcohol metabolic process (1)
